microRNA set: response to nitrosative stress
Species: Homo sapiens
Database: miEAA, miRPathDB GO Biological process mature

microRNAs (4):
- hsa-miR-181a-5p
- hsa-miR-433-5p
- hsa-miR-30d-5p
- hsa-miR-101-3p
